Organism: Mus musculus
Source: miEAA, miRPathDB GO Biological process mature

microRNAs (12):
- mmu-miR-532-5p
- mmu-miR-582-5p
- mmu-miR-135b-5p
- mmu-miR-135a-5p
- mmu-miR-23a-3p
- mmu-miR-449c-5p
- mmu-miR-34a-5p
- mmu-miR-449a-5p
- mmu-miR-34c-5p
- mmu-miR-449b
- mmu-miR-23b-3p
- mmu-miR-511-5p

microRNA set: cellular response to vitamin D
